X-linked immunodeficiency with magnesium defect, Epstein-Barr virus infection and neoplasia
Homo sapiens, GenCC gene-disease validity submissions

Identifier: MONDO:0010455

Genes (1):
- MAGT1 (magnesium transporter 1): strong (x-linked, Labcorp Genetics (formerly Invitae)) PMID:21796205 PMID:24550228; supportive (unknown, Orphanet); strong (x-linked, PanelApp Australia) PMID:31036665 PMID:31714901; definitive (x-linked, ClinGen) PMID:19717468 PMID:21796205
